T-cells foxP3+
Mus musculus, Enrichr library Mouse Gene Atlas

Set type: genes expressed above or below average in a tissue or tissue sample
Resource: http://biogps.org/downloads/

Genes (112):
- 1810073O08Rik (RIKEN cDNA 1810073O08 gene)
- 2310001H17Rik (RIKEN cDNA 2310001H17 gene)
- 2610201A13Rik (RIKEN cDNA 2610201A13 gene)
- 4833420L08Rik (RIKEN cDNA 4833420L08 gene)
- 4921507H08Rik (RIKEN cDNA 4921507H08 gene)
- 4930466I24Rik (RIKEN cDNA 4930466I24 gene)
- 4930544F09Rik (RIKEN cDNA 4930544F09 gene)
- 4930553M12Rik (RIKEN cDNA 4930553M12 gene)
- 4933407I18Rik (RIKEN cDNA 4933407I18 gene)
- 4933437F24Rik (RIKEN cDNA 4933437F24 gene)
- 5430430K15Rik (RIKEN cDNA 5430430K15 gene)
- 6530402F18Rik (RIKEN cDNA 6530402F18 gene)
- 9130004C02Rik (RIKEN cDNA 9130004C02 gene)
- 9430014F16Rik (RIKEN cDNA 9430014F16 gene)
- A430093F15Rik (RIKEN cDNA A430093F15 gene)
- A430105D02Rik (RIKEN cDNA A430105D02 gene)
- A630023P12Rik (RIKEN cDNA A630023P12 gene)
- A730041O05Rik (RIKEN cDNA A730041O05 gene)
- AA408213 (expressed sequence AA408213)
- Adamts6 (ADAM metallopeptidase with thrombospondin type 1 motif 6)
- Adnp2 (ADNP homeobox 2)
- Agfg1 (ArfGAP with FG repeats 1)
- AI848615 (expressed sequence AI848615)
- Art2a (ADP-ribosyltransferase 2a)
- Art2b (ADP-ribosyltransferase 2b)
- AU022531 (expressed sequence AU022531)
- AU044856 (expressed sequence AU044856)
- BC048599
- Brd4 (bromodomain containing 4)
- C79256 (expressed sequence C79256)
- C86345 (expressed sequence C86345)
- Cab39l (calcium binding protein 39-like)
- Cd247 (CD247 antigen)
- Cd27 (CD27 antigen)
- Cd5 (CD5 antigen)
- Cd6 (CD6 antigen)
- Cd96 (CD96 antigen)
- Celf2 (CUGBP, Elav-like family member 2)
- Cep63 (centrosomal protein 63)
- Ctla4 (cytotoxic T-lymphocyte-associated protein 4)
- D13Ertd205e (DNA segment, Chr 13, ERATO Doi 205, expressed)
- D16Ertd550e (DNA segment, Chr 16, ERATO Doi 550, expressed)
- Ear4 (eosinophil-associated, ribonuclease A family, member 4)
- Emsy (EMSY, BRCA2-interacting transcriptional repressor)
- Ets1 (Ets proto-oncogene 1, transcription factor)
- Fam124b (family with sequence similarity 124, member B)
- Fam169b (family with sequence similarity 169, member B)
- Fbxo22 (F-box protein 22)
- Flicr (Foxp3 regulating long intergenic noncoding RNA)
- Foxp3 (forkhead box P3)
- Galnt11 (polypeptide N-acetylgalactosaminyltransferase 11)
- Gimap7 (GTPase, IMAP family member 7)
- Gm10062 (predicted gene 10062)
- Gm9933 (predicted gene 9933)
- Gpr15 (G protein-coupled receptor 15)
- Gpr83 (G protein-coupled receptor 83)
- Icos (inducible T cell co-stimulator)
- Ift80 (intraflagellar transport 80)
- Igflr1 (IGF-like family receptor 1)
- Igh-VJ558 (immunoglobulin heavy chain (J558 family))
- Ighg (Immunoglobulin heavy chain (gamma polypeptide))
- Ikzf2 (IKAROS family zinc finger 2)
- Ikzf4 (IKAROS family zinc finger 4)
- Il12rb1 (interleukin 12 receptor, beta 1)
- Il2 (interleukin 2)
- Il2ra (interleukin 2 receptor, alpha chain)
- Il4ra (interleukin 4 receptor, alpha)
- Ipcef1 (interaction protein for cytohesin exchange factors 1)
- Izumo1r (IZUMO1 receptor, JUNO)
- Jade2 (jade family PHD finger 2)
- Kbtbd11 (kelch repeat and BTB (POZ) domain containing 11)
- LOC100036525
- LOC100503150
- Mast4 (microtubule associated serine/threonine kinase family member 4)
- Ms4a6b (membrane-spanning 4-domains, subfamily A, member 6B)
- Myl4 (myosin, light polypeptide 4)
- Neu3 (neuraminidase 3)
- Nrp1 (neuropilin 1)
- Or51b4 (olfactory receptor family 51 subfamily B member 4)
- Pdcd1 (programmed cell death 1)
- Peli1 (pellino 1)
- Pgpep1l (pyroglutamyl-peptidase I-like)
- Piwil4 (piwi-like RNA-mediated gene silencing 4)
- Prkch (protein kinase C, eta)
- Psen1 (presenilin 1)
- Ptger2 (prostaglandin E receptor 2 (subtype EP2))
- Ptger4 (prostaglandin E receptor 4 (subtype EP4))
- Rapgef6 (Rap guanine nucleotide exchange factor (GEF) 6)
- Rbx1 (ring-box 1)
- Rnf220 (ring finger protein 220)
- Rsph3a (radial spoke 3A homolog (Chlamydomonas))
- Skap1 (src family associated phosphoprotein 1)
- Slamf1 (signaling lymphocytic activation molecule family member 1)
- Slc13a3 (solute carrier family 13 (sodium-dependent dicarboxylate transporter), member 3)
- Slc35d1 (solute carrier family 35 (UDP-glucuronic acid/UDP-N-acetylgalactosamine dual transporter), member D1)
- Smc4 (structural maintenance of chromosomes 4)
- Socs1 (suppressor of cytokine signaling 1)
- Stc1 (stanniocalcin 1)
- Tap1 (transporter 1, ATP-binding cassette, sub-family B (MDR/TAP))
- Tasp1 (taspase, threonine aspartase 1)
- Thoc7 (THO complex 7)
- Tnfrsf18 (tumor necrosis factor receptor superfamily, member 18)
- Tnfrsf25 (tumor necrosis factor receptor superfamily, member 25)
- Tnfrsf4 (tumor necrosis factor receptor superfamily, member 4)
- Tnfsf11 (tumor necrosis factor (ligand) superfamily, member 11)
- Tox (thymocyte selection-associated high mobility group box)
- Trib2 (tribbles pseudokinase 2)
- Vps54 (VPS54 GARP complex subunit)
- Wdr33 (WD repeat domain 33)
- Zap70 (zeta-chain (TCR) associated protein kinase)
- Zbtb4 (zinc finger and BTB domain containing 4)
- Zscan12 (zinc finger and SCAN domain containing 12)
